Gene list: persistent
Species: Homo sapiens
Database: Harmonizome dataset GeneRIF Biological Term Annotations
Set type: biological term
Association: gene-biological term associations from literature-supported statements describing functions of genes
Measurement: association by literature curation

Genes (364):
ABCA3, ABCC6, ABCC8, ACE, ADAM33, ADCY1, ADGRL3, ADIPOR1, ADPGK, ADRB2, AFP, AGER, AGT, AHR, AIFM1, AKT1, ALOX12, ALX4, AMH, AMHR2, ANGPT1, ANXA5, APCS, APOBEC3B, APOBEC3G,
APP, AR, ARF6, ARFGEF2, ATOH7, ATR, BCL2L1, BDNF, BIRC3, BIRC5, BOD1, BRAF, BTNL2, BTRC, BUB1, C3AR1, C5AR1, C9orf72, CALCA, CAV1, CAV3, CBL, CCN2, CCND1, CCNE1,
CCR2, CCR4, CCR5, CD1A, CD27, CD274, CD4, CD40LG, CD46, CD70, CDA, CDKN1A, CDKN2A, CFLAR, CHEK1, CHI3L1, CHKA, CHUK, CIITA, CISH, CNTNAP2, COL2A1, COL4A3, COL4A4, COMT,
CREB1, CRH, CRHR1, CRP, CST3, CTLA4, CUX1, CX3CL1, CXCL13, CXCL8, CXCR3, CYBB, CYP17A1, DCC, DDIT3, DEFB1, DEFB103B, DPP4, DRD4, DUSP1, E2F1, EDN1, EGF, EGFR, EIF2AK3,
EPAS1, EPO, ERBB2, ERCC3, ERCC4, ESR1, ESR2, EXOG, EZH2, F10, F11, F2, F2R, F5, F8, FANCD2, FAS, FGD1, FGF1, FGFR2, FLG, FLG2, FLNA, FLT3, FOS,
FOSL1, FOXF1, FOXO1, FOXP2, FOXP3, FRS2, FYN, GAB2, GABRA2, GATA1, GATA6, GCK, GDF5, GHRL, GJB2, GK, GNB1, GNPTAB, GPT, GRK2, GRK5, GSTP1, GUCA1A, H2AX, HADH,
HAS2, HAVCR2, HBB, HIF1A, HLA-A, HLA-B, HLA-C, HLA-DPA1, HLA-DPB1, HLA-DQA1, HLA-DQB1, HLA-DRB1, HMGB1, HNF4A, HSD11B1, HSD11B2, HSD3B2, HSP90B1, HSPA5, HSPD1, ICAM1, IFN1@, IFNG, IFNGR1, IFNGR2,
IL10, IL10RB, IL12B, IL13, IL15, IL17A, IL18, IL1B, IL1R2, IL1RAP, IL2, IL21, IL27, IL33, IL4, IL4R, IL6, IL6R, INSL3, IRAK3, IRF1, IRF7, IRS1, ITGAM, ITGB3,
ITPR1, KCNA1, KCND3, KCNJ11, KCNQ1, KIF1C, KIR3DL1, KLK3, KRAS, KRT5, LCN2, LCT, LEP, LGALS9, LYN, MAOA, MAP2K4, MAPK1, MAPK3, MAPK8, MAPRE1, MAPRE3, MBL2, MC1R, MDM2,
MEIS1, MERTK, MET, MICA, MIF, MIR106B, MIR122, MIR146A, MIR192, MKI67, MMP1, MMP2, MMP3, MMP9, MST1R, MTOR, MX1, MXD3, MYH11, NAGPA, NF1, NFE2L2, NFKB1, NFKB2, NOD2,
NOS3, NOTCH1, NPPC, NPY, NR0B1, NR1I2, NR3C1, ODC1, OXTR, P2RX3, P2RY2, PAX8, PCA3, PDCD1, PDGFRA, PECAM1, PFKFB2, PGF, PGR, PHB1, PIK3CA, PLAU, PLAUR, PLK4, PML,
PPARA, PRKCD, PTEN, PTK2, PTPRC, RABEP1, RAC1, RB1, RCC2, RETN, RHOH, RNF11, RPE65, RPS6KB1, RUNX1, S100B, S1PR1, SAA1, SALL4, SCN1A, SCN1B, SCN4A, SCN5A, SCN8A, SCN9A,
SELE, SERPINA3, SFN, SFRP1, SFTPA1, SHH, SLC12A2, SLC30A8, SLC45A2, SLC6A3, SLC6A4, SLC9A3, SMAD1, SMYD3, SNAI1, SNAPIN, SOCS1, SOCS3, SOD1, SOD2, SPI1, SQSTM1, SRC, STAT1, STAT3,
STAT5A, STN1, TAB2, TBXT, TDG, TF, TG, TGFB1, TGM2, TIMP1, TIMP3, TLR2, TLR4, TNC, TNF, TNFAIP3, TNFRSF11A, TNFRSF11B, TNFRSF1A, TNFRSF4, TNFSF11, TNNI3, TP53, TPH1, TPH2,
TPP1, TREX1, TRPC3, TSG101, TSHR, TTK, UBC, UGT1A1, UGT1A6, VCAM1, VEGFA, VWF, WNT2, WT1
